Organism: Xenopus tropicalis
Source: Gene Ontology annotations
Aspect: molecular function
Evidence codes: IEA electronic annotation

Genes annotated directly (1):
- txnrd1 (thioredoxin reductase 1): enables, IEA

GO term: NADPH peroxidase activity
Catalysis of the reaction: H2O2 + H+ + NADPH = 2 H2O + NADP+.
Identifier: GO:0050137
Parent terms: is a peroxidase activity
